Organism: Homo sapiens
Source: miEAA, GO Annotations mature

microRNAs (2):
- hsa-miR-143-3p
- hsa-miR-145-5p

microRNA set: aorta smooth muscle tissue morphogenesis (GO:0060414)
